# Rab-protein geranylgeranyltransferase complex

Organism: Dictyostelium discoideum
Source: Gene Ontology annotations
Aspect: cellular component
Evidence codes: IBA biological aspect of ancestor; IEA electronic annotation; ISS sequence or structural similarity

An protein-containing complex which catalyzes of the transfer of a geranyl-geranyl group from geranylgeranyl pyrophosphate to a Rab protein. In mammals it is composed of an alpha and a beta subunit, and associates with an accessory protein Rep (Rab escort protein).

Genes annotated directly (3):
- rabggtb (Rab geranylgeranyltransferase beta subunit): part of, ISS; IBA; IEA
- rabggta (Rab geranylgeranyltransferase alpha subunit): part of, ISS; IBA
- DDB_G0280143 (Rab escort protein): part of, IEA; ISS; IBA

Identifier: GO:0005968
Synonyms: GGTase-II complex; Rab geranylgeranyltransferase complex; RabGGTase complex
Parent terms: is a transferase complex; part of cytoplasm
